# Schizophrenia and related disorders

Organism: Homo sapiens
Source: DisGeNET, curated associations
Class: Disease or Syndrome

Associated genes (9):
- ARVCF (ARVCF delta catenin family member): score 0.31; PSYGENET; 1 papers
- CYP1A2 (cytochrome P450 family 1 subfamily A member 2): score 0.31; PSYGENET; 1 papers
- CYP2D6 (cytochrome P450 family 2 subfamily D member 6 (gene/pseudogene)): score 0.31; PSYGENET; 1 papers
- CYP3A5 (cytochrome P450 family 3 subfamily A member 5): score 0.31; PSYGENET; 1 papers
- FUT8 (fucosyltransferase 8): score 0.31; PSYGENET; 1 papers
- IL1RAPL1 (interleukin 1 receptor accessory protein like 1): score 0.31; PSYGENET; 1 papers
- DLG2-AS1 (DLG2 antisense RNA 1): score 0.31; PSYGENET; 1 papers
- DLG2 (discs large MAGUK scaffold protein 2): score 0.30; PSYGENET; 1 papers
- SYN3 (synapsin III): score 0.30; PSYGENET; 1 papers

UMLS: C0809983
